synostosis of carpal bones
Homo sapiens, Harmonizome dataset HPO Gene-Disease Associations

Link: http://compbio.charite.de/hpoweb/showterm?id=HP:0005048
Set type: phenotype
Association: gene-phenotype associations by mapping disease genes to disease phenotypes
Measurement: association by data aggregation

Genes (22):
BMPR1B COL11A2 COL2A1 ESCO2 EVC EVC2 FGFR2 FGFR3 FLNA FLNB FNBP4 GDF5 HOXA13 LRP4 NOG PAX3 PITX1 ROR2 SALL4 SLCO5A1 SMOC1 SULF1
